protein localization to site of double-strand break (GO:1990166)
Homo sapiens, miEAA, GO Annotations indirect mature

microRNAs (32):
hsa-let-7b-5p, hsa-miR-192-5p, hsa-miR-215-5p, hsa-miR-218-5p, hsa-miR-302a-3p, hsa-miR-302b-3p, hsa-miR-302c-3p, hsa-miR-302d-3p, hsa-miR-302e, hsa-miR-34a-5p, hsa-miR-3672, hsa-miR-372-3p, hsa-miR-373-3p, hsa-miR-4434, hsa-miR-4476, hsa-miR-4516, hsa-miR-4524a-3p, hsa-miR-4531, hsa-miR-4635, hsa-miR-516b-5p, hsa-miR-520a-3p, hsa-miR-520b-3p, hsa-miR-520c-3p, hsa-miR-520d-3p, hsa-miR-520e-3p,
hsa-miR-520f-3p, hsa-miR-526b-5p, hsa-miR-5703, hsa-miR-630, hsa-miR-636, hsa-miR-6864-3p, hsa-miR-6876-5p
